Organism: Mus musculus
Source: MSigDB 2026.2.Mm, GO biological process

Members (6):
Adam17, Il3, Stat5a, Fcer1g, Slc15a4, Kitl

Gene list: GOBP_MAST_CELL_HOMEOSTASIS
mast cell homeostasis
Exact source: GO:0033023
